# regulation of cell cycle (GO:0051726) (part 2 of 2)

Organism: Homo sapiens
Source: miEAA, GO Annotations indirect mature

microRNAs, continued:
hsa-miR-567, hsa-miR-650, hsa-miR-6880-5p, hsa-miR-7155-5p, hsa-miR-3170, hsa-miR-4793-5p, hsa-miR-4717-5p, hsa-miR-548b-3p, hsa-miR-92a-3p, hsa-miR-4783-5p, hsa-miR-519e-3p, hsa-miR-5187-5p, hsa-miR-626, hsa-miR-4262, hsa-miR-4663, hsa-miR-7852-3p, hsa-miR-557, hsa-miR-4699-3p, hsa-miR-5191, hsa-miR-3609, hsa-miR-5699-3p, hsa-miR-151a-3p, hsa-miR-7157-5p, hsa-miR-4652-3p, hsa-miR-5189-3p,
hsa-miR-887-5p, hsa-miR-6822-3p, hsa-miR-3618, hsa-miR-5195-3p, hsa-miR-6504-3p, hsa-miR-649, hsa-miR-4457, hsa-miR-137-3p, hsa-miR-4775, hsa-miR-4443, hsa-miR-1224-3p, hsa-miR-4639-5p, hsa-miR-5571-3p, hsa-miR-3125, hsa-miR-6873-5p, hsa-miR-4677-5p, hsa-miR-4736, hsa-miR-2467-5p, hsa-miR-4649-3p, hsa-miR-4767, hsa-miR-6816-5p, hsa-miR-548e-5p, hsa-miR-3135a, hsa-miR-526b-3p, hsa-miR-4745-5p,
hsa-miR-5010-5p, hsa-miR-613, hsa-miR-655-5p, hsa-miR-8066, hsa-miR-4445-3p, hsa-miR-610, hsa-miR-4436a, hsa-miR-1182, hsa-miR-6759-5p, hsa-miR-206, hsa-miR-6874-3p, hsa-miR-8087, hsa-miR-4723-5p, hsa-miR-6089, hsa-miR-4684-5p, hsa-miR-6747-5p, hsa-miR-6806-5p, hsa-miR-943, hsa-miR-578, hsa-miR-6742-5p, hsa-miR-3157-5p, hsa-miR-545-5p, hsa-miR-5186, hsa-miR-548w, hsa-miR-5011-5p,
hsa-miR-3174, hsa-miR-202-5p, hsa-miR-1252-3p, hsa-miR-4513, hsa-miR-6772-5p, hsa-miR-4678, hsa-miR-4654, hsa-miR-5588-3p, hsa-miR-2114-3p, hsa-miR-2053, hsa-miR-1249-5p, hsa-miR-4433b-3p, hsa-miR-6128, hsa-miR-5700, hsa-miR-625-3p, hsa-miR-8052, hsa-miR-1471, hsa-miR-5698, hsa-miR-6074, hsa-miR-664a-5p, hsa-miR-378e, hsa-miR-3164, hsa-miR-376a-2-5p, hsa-miR-1914-5p, hsa-miR-4747-5p,
hsa-miR-564, hsa-miR-5008-5p, hsa-miR-181d-5p, hsa-miR-6782-5p, hsa-miR-1908-3p, hsa-miR-1909-5p, hsa-miR-6780a-5p, hsa-miR-19a-3p, hsa-miR-3667-3p, hsa-miR-6776-5p, hsa-miR-4255, hsa-miR-568, hsa-miR-3155b, hsa-miR-425-5p, hsa-miR-6895-3p, hsa-miR-3145-3p, hsa-miR-7854-3p, hsa-miR-218-2-3p, hsa-miR-99a-5p, hsa-miR-5002-5p, hsa-miR-374a-5p, hsa-miR-1321, hsa-miR-6848-3p, hsa-miR-3155a, hsa-miR-4786-5p,
hsa-miR-215-3p, hsa-miR-2355-5p, hsa-miR-1294, hsa-miR-3678-5p, hsa-miR-448, hsa-miR-6852-5p, hsa-miR-4717-3p, hsa-miR-7704, hsa-miR-769-5p, hsa-miR-7113-5p, hsa-miR-20a-3p, hsa-miR-487a-3p, hsa-miR-4505, hsa-miR-15b-3p, hsa-miR-3141, hsa-miR-4265, hsa-miR-509-3p, hsa-miR-6762-3p, hsa-miR-513b-3p, hsa-miR-6132, hsa-miR-3615, hsa-miR-2392, hsa-miR-8075, hsa-miR-3672, hsa-miR-4665-5p,
hsa-miR-1298-3p, hsa-miR-449b-3p, hsa-miR-367-3p, hsa-miR-126-3p, hsa-miR-101-3p, hsa-miR-658, hsa-miR-539-3p, hsa-miR-6832-5p, hsa-miR-4700-5p, hsa-miR-548ac, hsa-miR-6818-3p, hsa-miR-675-3p, hsa-let-7c-3p, hsa-miR-6803-5p, hsa-miR-195-5p, hsa-miR-3613-5p, hsa-miR-204-5p, hsa-miR-6789-5p, hsa-miR-4773, hsa-miR-6090, hsa-miR-4309, hsa-miR-4465, hsa-miR-148a-3p, hsa-miR-4700-3p, hsa-miR-3922-3p,
hsa-miR-4665-3p, hsa-miR-302f, hsa-miR-6887-5p, hsa-miR-6854-5p, hsa-miR-6822-5p, hsa-miR-6787-5p, hsa-let-7a-5p, hsa-miR-4278, hsa-miR-551b-5p, hsa-miR-148a-5p, hsa-miR-339-5p, hsa-miR-1-5p, hsa-miR-6892-3p, hsa-miR-6789-3p, hsa-miR-4749-3p, hsa-miR-4804-3p, hsa-miR-6883-3p, hsa-miR-548f-3p, hsa-miR-4772-3p, hsa-miR-485-5p, hsa-miR-205-3p, hsa-miR-3185, hsa-miR-6756-5p, hsa-let-7f-2-3p, hsa-miR-4324,
hsa-miR-3121-3p, hsa-miR-4260, hsa-miR-3192-5p, hsa-miR-337-3p, hsa-miR-223-3p, hsa-miR-6515-5p, hsa-miR-3195, hsa-miR-510-3p, hsa-miR-24-3p, hsa-miR-6865-5p, hsa-miR-3184-5p, hsa-miR-7843-3p, hsa-miR-6742-3p, hsa-miR-21-3p, hsa-miR-2116-3p, hsa-miR-7157-3p, hsa-miR-6726-5p, hsa-miR-125b-2-3p, hsa-miR-296-3p, hsa-miR-6515-3p, hsa-miR-24-1-5p, hsa-miR-6165, hsa-miR-365a-5p, hsa-miR-17-3p, hsa-miR-3973,
hsa-miR-6890-3p, hsa-miR-4667-5p, hsa-miR-19b-3p, hsa-miR-6866-3p, hsa-miR-155-5p, hsa-miR-4427, hsa-miR-424-5p, hsa-miR-4670-3p, hsa-miR-8065, hsa-miR-6715a-3p, hsa-miR-4528, hsa-miR-27b-5p, hsa-miR-323a-5p, hsa-miR-1276, hsa-miR-6752-5p, hsa-let-7f-1-3p, hsa-miR-6750-5p, hsa-miR-580-3p, hsa-miR-1279, hsa-miR-7159-5p, hsa-miR-548ay-3p, hsa-miR-548as-5p, hsa-miR-498-5p, hsa-miR-4727-3p, hsa-miR-217-5p,
hsa-miR-4795-3p, hsa-miR-6802-5p, hsa-miR-192-5p, hsa-miR-548x-3p, hsa-miR-589-3p, hsa-miR-1909-3p, hsa-miR-4999-5p, hsa-miR-6787-3p, hsa-miR-3156-5p, hsa-miR-5006-3p, hsa-miR-548v, hsa-miR-3133, hsa-miR-23b-3p, hsa-miR-3128, hsa-miR-1245b-3p, hsa-miR-140-3p, hsa-miR-4789-5p, hsa-miR-6083, hsa-miR-4692, hsa-miR-1229-3p, hsa-miR-654-3p, hsa-miR-8089, hsa-miR-329-5p, hsa-miR-370-3p, hsa-miR-3688-5p,
hsa-miR-4424, hsa-miR-1537-5p, hsa-miR-7153-3p, hsa-miR-4788, hsa-miR-3182, hsa-miR-6797-3p, hsa-miR-3153, hsa-miR-216b-5p, hsa-miR-28-3p, hsa-miR-548aq-5p, hsa-miR-2110, hsa-miR-4270, hsa-miR-485-3p, hsa-miR-4524a-3p, hsa-miR-5189-5p, hsa-miR-3117-5p, hsa-miR-4764-3p, hsa-miR-5003-3p, hsa-miR-5580-3p, hsa-miR-6505-3p, hsa-miR-6769b-3p, hsa-miR-6757-5p, hsa-miR-5572, hsa-miR-1910-3p, hsa-miR-548k,
hsa-miR-6821-5p, hsa-miR-34a-5p, hsa-miR-4662a-5p, hsa-miR-330-3p, hsa-miR-920, hsa-miR-122b-5p, hsa-miR-371a-5p, hsa-miR-1236-3p, hsa-miR-574-5p, hsa-miR-599, hsa-miR-200b-5p, hsa-miR-155-3p, hsa-miR-6845-5p, hsa-miR-5703, hsa-miR-3658, hsa-miR-6760-3p, hsa-miR-6762-5p, hsa-miR-5696, hsa-miR-298, hsa-miR-4537, hsa-miR-487b-5p, hsa-miR-211-5p, hsa-miR-4776-3p, hsa-miR-31-3p, hsa-miR-25-5p,
hsa-miR-194-5p, hsa-miR-6771-3p, hsa-miR-509-3-5p, hsa-miR-922, hsa-miR-4709-5p, hsa-miR-182-5p, hsa-miR-586, hsa-miR-4291, hsa-miR-372-5p, hsa-miR-378b, hsa-miR-3689c, hsa-miR-548s, hsa-miR-6846-3p, hsa-miR-876-5p, hsa-miR-1285-5p, hsa-miR-4766-5p, hsa-miR-18a-5p, hsa-miR-3912-3p, hsa-miR-3663-5p, hsa-miR-380-5p, hsa-miR-4660, hsa-miR-4732-3p, hsa-miR-3180-5p, hsa-miR-3907, hsa-miR-508-3p,
hsa-miR-7112-5p, hsa-miR-2117, hsa-miR-4423-5p, hsa-miR-8056, hsa-miR-3162-3p, hsa-miR-6765-5p, hsa-miR-5190, hsa-miR-5000-5p, hsa-miR-6791-3p, hsa-miR-6857-3p, hsa-miR-4525, hsa-miR-6513-5p, hsa-miR-3686, hsa-miR-200a-5p, hsa-miR-8054, hsa-miR-7849-3p, hsa-miR-1257, hsa-miR-192-3p, hsa-miR-505-5p, hsa-miR-1288-3p, hsa-miR-3689d, hsa-miR-646, hsa-miR-548an, hsa-miR-4750-3p, hsa-miR-384,
hsa-miR-3941, hsa-miR-520a-5p, hsa-miR-515-5p, hsa-miR-6797-5p, hsa-miR-6770-5p, hsa-miR-3928-3p, hsa-miR-6808-3p, hsa-miR-10a-5p, hsa-miR-4430, hsa-miR-761, hsa-miR-7702, hsa-miR-4685-5p, hsa-miR-6769a-3p, hsa-miR-4641, hsa-miR-4533, hsa-miR-3162-5p, hsa-miR-4786-3p, hsa-miR-6768-3p, hsa-miR-3910, hsa-miR-5589-5p, hsa-miR-320d, hsa-miR-381-3p, hsa-miR-6088, hsa-miR-4761-5p, hsa-miR-4282,
hsa-miR-1912-3p, hsa-miR-6751-5p, hsa-miR-622, hsa-miR-525-5p, hsa-miR-4743-3p, hsa-miR-6736-3p, hsa-miR-1303, hsa-miR-4797-3p, hsa-miR-3940-5p, hsa-miR-140-5p, hsa-miR-5681b, hsa-miR-126-5p, hsa-miR-6844, hsa-miR-17-5p, hsa-miR-210-3p, hsa-miR-5011-3p, hsa-miR-193b-5p, hsa-miR-214-5p, hsa-miR-324-3p, hsa-miR-548as-3p, hsa-miR-4494, hsa-miR-154-5p, hsa-miR-539-5p, hsa-miR-449a, hsa-miR-4506,
hsa-miR-6753-3p, hsa-miR-6783-3p, hsa-miR-122-5p, hsa-miR-1267, hsa-miR-1292-3p, hsa-miR-6782-3p, hsa-miR-5100, hsa-miR-3158-5p, hsa-miR-937-5p, hsa-miR-208b-3p, hsa-miR-4683, hsa-miR-99b-3p, hsa-miR-148b-3p, hsa-miR-3180-3p, hsa-miR-92b-5p, hsa-miR-892c-5p, hsa-miR-4691-3p, hsa-miR-548j-5p, hsa-miR-492, hsa-miR-4694-5p, hsa-miR-124-3p, hsa-miR-2277-3p, hsa-miR-2682-5p, hsa-miR-4303, hsa-miR-4672,
hsa-miR-4742-5p, hsa-miR-499b-3p, hsa-miR-548ar-3p, hsa-miR-511-5p, hsa-miR-519e-5p, hsa-miR-32-5p, hsa-miR-5682, hsa-miR-3664-3p, hsa-miR-873-3p, hsa-miR-3682-3p, hsa-miR-1253, hsa-miR-4294, hsa-miR-1911-3p, hsa-miR-23b-5p, hsa-miR-4295, hsa-miR-652-3p, hsa-miR-186-3p, hsa-miR-873-5p, hsa-miR-4302, hsa-miR-6881-3p, hsa-miR-4322, hsa-miR-6737-5p, hsa-miR-6130, hsa-let-7c-5p, hsa-miR-5088-3p,
hsa-miR-188-3p, hsa-miR-6806-3p, hsa-miR-6764-5p, hsa-miR-199a-3p, hsa-miR-6086, hsa-miR-6827-3p, hsa-miR-924, hsa-miR-377-5p, hsa-miR-6820-5p, hsa-miR-4690-3p, hsa-miR-1290, hsa-miR-616-5p, hsa-miR-7161-5p, hsa-miR-6829-5p, hsa-miR-124-5p, hsa-miR-4707-5p, hsa-miR-200a-3p, hsa-miR-190a-3p, hsa-miR-548m, hsa-miR-3674, hsa-miR-301b-5p, hsa-miR-181d-3p, hsa-miR-1250-3p, hsa-miR-548ap-3p, hsa-miR-6886-3p,
hsa-miR-4305, hsa-miR-6833-3p, hsa-miR-3194-5p, hsa-miR-4281, hsa-miR-644a, hsa-miR-645, hsa-miR-4646-5p, hsa-miR-4306, hsa-miR-1178-5p, hsa-miR-4711-5p, hsa-miR-892a, hsa-miR-3616-5p, hsa-miR-208b-5p, hsa-miR-4691-5p, hsa-miR-767-3p, hsa-miR-1295b-3p, hsa-miR-6768-5p, hsa-miR-496, hsa-miR-6079, hsa-miR-2682-3p, hsa-miR-6796-3p, hsa-miR-3126-3p, hsa-miR-1268a, hsa-miR-548ag, hsa-miR-4777-3p,
hsa-miR-203a-3p, hsa-miR-4673, hsa-miR-185-5p, hsa-miR-1197, hsa-miR-3188, hsa-miR-548z, hsa-miR-877-5p, hsa-miR-6722-3p, hsa-miR-548ai, hsa-miR-4508, hsa-miR-4515, hsa-miR-187-5p, hsa-miR-6859-3p, hsa-miR-4289, hsa-miR-30d-5p, hsa-miR-5009-5p, hsa-miR-33a-5p, hsa-miR-1307-3p, hsa-miR-1915-3p, hsa-miR-1825, hsa-miR-450a-1-3p, hsa-miR-642a-5p, hsa-miR-555, hsa-miR-504-3p, hsa-miR-30b-5p,
hsa-miR-6842-5p, hsa-miR-548a-5p, hsa-miR-3173-3p, hsa-miR-6882-3p, hsa-miR-676-5p, hsa-miR-6851-5p, hsa-miR-6722-5p, hsa-miR-3160-3p, hsa-miR-184, hsa-miR-7703, hsa-miR-3529-5p, hsa-miR-3934-3p, hsa-miR-1277-5p, hsa-miR-500a-3p, hsa-miR-4759, hsa-miR-5692c, hsa-miR-502-3p, hsa-miR-6807-3p, hsa-miR-28-5p, hsa-miR-4529-5p, hsa-miR-4709-3p, hsa-miR-301a-5p, hsa-miR-296-5p, hsa-miR-1228-3p, hsa-miR-670-3p,
hsa-miR-6805-5p, hsa-miR-3529-3p, hsa-miR-5192, hsa-miR-2114-5p, hsa-miR-3179, hsa-miR-3680-3p, hsa-miR-4666b, hsa-miR-4433a-3p, hsa-miR-670-5p, hsa-miR-4481, hsa-miR-511-3p, hsa-miR-3678-3p, hsa-miR-582-3p, hsa-miR-181c-5p, hsa-miR-512-3p, hsa-miR-1295b-5p, hsa-miR-6728-5p, hsa-miR-10b-3p, hsa-miR-135b-5p, hsa-miR-4446-5p, hsa-miR-545-3p, hsa-miR-604, hsa-miR-21-5p, hsa-miR-548au-5p, hsa-miR-6780a-3p,
hsa-miR-4686, hsa-miR-580-5p, hsa-miR-758-3p, hsa-miR-6739-5p, hsa-miR-16-5p, hsa-miR-4530, hsa-miR-888-3p, hsa-miR-6735-5p, hsa-miR-767-5p, hsa-let-7f-5p, hsa-miR-8068, hsa-miR-4704-3p, hsa-miR-4499, hsa-miR-608, hsa-miR-3135b, hsa-miR-1283, hsa-miR-3176, hsa-miR-320c, hsa-miR-196b-5p, hsa-miR-524-3p, hsa-miR-431-5p, hsa-miR-4653-3p, hsa-miR-3122, hsa-miR-3913-5p, hsa-miR-451a,
hsa-miR-6843-3p, hsa-miR-509-5p, hsa-miR-548a-3p, hsa-miR-935, hsa-miR-4781-3p, hsa-miR-6763-5p, hsa-miR-4434, hsa-miR-191-3p, hsa-miR-320e, hsa-miR-4510, hsa-miR-569, hsa-miR-588, hsa-miR-643, hsa-miR-4504, hsa-miR-27b-3p, hsa-miR-4652-5p, hsa-miR-6124, hsa-miR-3180, hsa-miR-4470, hsa-miR-6799-5p, hsa-miR-3611, hsa-miR-656-3p, hsa-miR-526b-5p, hsa-miR-6516-5p, hsa-miR-1248,
hsa-miR-4674, hsa-miR-4735-3p, hsa-miR-6507-3p, hsa-miR-4747-3p, hsa-miR-4485-5p, hsa-miR-4732-5p, hsa-miR-6743-5p, hsa-miR-219b-5p, hsa-miR-7515, hsa-miR-4782-3p, hsa-miR-5583-3p, hsa-miR-1908-5p, hsa-miR-6721-5p, hsa-miR-5683, hsa-miR-619-5p, hsa-miR-5007-5p, hsa-miR-2277-5p, hsa-miR-5197-3p, hsa-miR-627-3p, hsa-miR-1208, hsa-miR-374b-5p, hsa-miR-30a-3p, hsa-miR-98-5p, hsa-miR-6891-5p, hsa-miR-513b-5p,
hsa-miR-663b, hsa-miR-3936, hsa-miR-4296, hsa-miR-506-3p, hsa-miR-6730-3p, hsa-miR-624-5p, hsa-miR-6836-5p, hsa-miR-302a-3p, hsa-miR-6502-3p, hsa-miR-4742-3p, hsa-miR-556-5p, hsa-miR-4507, hsa-miR-345-5p, hsa-miR-15a-5p, hsa-miR-5001-5p, hsa-miR-1227-3p, hsa-miR-4697-5p, hsa-miR-2861, hsa-miR-8071, hsa-miR-373-5p, hsa-miR-362-3p, hsa-miR-200c-5p, hsa-miR-6078, hsa-miR-635, hsa-miR-4696,
hsa-miR-4436b-5p, hsa-miR-10b-5p, hsa-miR-4748, hsa-miR-1238-5p, hsa-miR-302c-5p, hsa-miR-548l, hsa-miR-34b-5p, hsa-miR-4524b-3p, hsa-miR-1260b, hsa-miR-889-3p, hsa-miR-3912-5p, hsa-miR-524-5p, hsa-miR-340-5p, hsa-miR-9-5p, hsa-miR-23c, hsa-miR-7107-3p, hsa-miR-6510-5p, hsa-miR-5692b, hsa-miR-6853-3p, hsa-miR-410-5p, hsa-miR-7844-5p, hsa-miR-3713, hsa-miR-6766-5p, hsa-miR-4783-3p, hsa-miR-6085,
hsa-miR-6874-5p, hsa-miR-6126, hsa-miR-6893-3p, hsa-miR-504-5p, hsa-let-7g-5p, hsa-miR-3976, hsa-miR-194-3p, hsa-miR-7111-5p, hsa-miR-548h-5p, hsa-miR-323a-3p, hsa-miR-5196-3p, hsa-miR-1296-3p, hsa-miR-4782-5p, hsa-miR-6858-3p, hsa-miR-4276, hsa-miR-4526, hsa-miR-3679-5p, hsa-miR-576-5p, hsa-miR-128-2-5p, hsa-miR-655-3p, hsa-miR-548d-5p, hsa-miR-1278, hsa-miR-33b-5p, hsa-miR-548ay-5p, hsa-miR-3154,
hsa-miR-5194, hsa-miR-1255a, hsa-miR-5008-3p, hsa-miR-3183, hsa-miR-548d-3p, hsa-miR-129-5p, hsa-miR-6748-5p, hsa-miR-6511a-5p, hsa-miR-6794-3p, hsa-miR-6800-5p, hsa-miR-544b, hsa-miR-3909, hsa-miR-7150, hsa-miR-885-3p, hsa-miR-892c-3p, hsa-miR-4325, hsa-miR-520f-3p, hsa-miR-1272, hsa-miR-639, hsa-miR-454-5p, hsa-miR-20a-5p, hsa-miR-149-3p, hsa-miR-486-5p, hsa-miR-4489, hsa-miR-106b-5p,
hsa-miR-544a, hsa-miR-106a-5p, hsa-miR-1270, hsa-miR-5004-3p, hsa-miR-6813-5p, hsa-miR-6876-5p, hsa-miR-6866-5p, hsa-miR-6809-3p, hsa-miR-6793-3p, hsa-miR-548ar-5p, hsa-miR-328-5p, hsa-miR-7-1-3p, hsa-miR-3190-3p, hsa-miR-3187-3p, hsa-miR-6856-5p, hsa-miR-541-3p, hsa-miR-3124-3p, hsa-miR-130a-5p, hsa-miR-4256, hsa-miR-449c-5p, hsa-miR-5692a, hsa-miR-6510-3p, hsa-miR-5586-3p, hsa-miR-934, hsa-miR-5010-3p,
hsa-miR-8058, hsa-let-7i-3p, hsa-miR-3690, hsa-miR-1228-5p, hsa-miR-4274, hsa-miR-548al, hsa-miR-4694-3p, hsa-miR-376a-3p, hsa-miR-6864-5p, hsa-miR-532-5p, hsa-miR-3925-3p, hsa-miR-516b-5p, hsa-miR-4728-5p, hsa-let-7i-5p, hsa-miR-7110-3p, hsa-miR-548at-3p, hsa-miR-6777-3p, hsa-miR-101-5p, hsa-miR-520g-5p, hsa-miR-548f-5p, hsa-miR-3691-3p, hsa-miR-663a, hsa-miR-890, hsa-miR-6824-5p, hsa-miR-3691-5p,
hsa-miR-766-5p, hsa-miR-3919, hsa-miR-497-3p, hsa-miR-3187-5p, hsa-miR-659-3p, hsa-miR-4527, hsa-miR-1306-5p, hsa-miR-3972, hsa-miR-141-5p, hsa-miR-501-3p, hsa-miR-4780, hsa-miR-4647, hsa-miR-93-5p, hsa-miR-6501-3p, hsa-miR-4755-5p, hsa-miR-1281, hsa-miR-7109-5p, hsa-miR-374b-3p, hsa-miR-6861-5p, hsa-miR-378f, hsa-miR-200b-3p, hsa-miR-302e, hsa-miR-219a-2-3p, hsa-miR-34b-3p, hsa-miR-874-5p,
hsa-miR-4753-5p, hsa-miR-6509-3p, hsa-miR-6838-5p, hsa-miR-642b-3p, hsa-miR-146b-3p, hsa-miR-4279, hsa-miR-127-5p, hsa-miR-520b-3p, hsa-miR-4280, hsa-miR-3140-3p, hsa-miR-548y, hsa-miR-149-5p, hsa-miR-5588-5p, hsa-miR-4254, hsa-miR-5003-5p, hsa-miR-4476, hsa-miR-221-3p, hsa-miR-4531, hsa-miR-331-5p, hsa-miR-4682, hsa-miR-5680, hsa-miR-8064, hsa-miR-151a-5p, hsa-miR-6734-5p, hsa-miR-3175,
hsa-miR-8060, hsa-miR-6870-3p, hsa-miR-450b-3p, hsa-miR-8063, hsa-miR-651-5p, hsa-miR-615-5p, hsa-miR-6747-3p, hsa-miR-299-3p, hsa-miR-6757-3p, hsa-miR-4667-3p, hsa-miR-6781-5p, hsa-miR-4797-5p, hsa-miR-548e-3p, hsa-miR-32-3p, hsa-let-7e-5p, hsa-miR-6780b-5p, hsa-miR-6873-3p, hsa-miR-4283, hsa-miR-4697-3p, hsa-miR-4437, hsa-miR-411-5p, hsa-miR-3620-3p, hsa-miR-92b-3p, hsa-miR-6809-5p, hsa-miR-1193,
hsa-miR-3714, hsa-miR-548b-5p, hsa-miR-302b-5p, hsa-miR-3937, hsa-miR-5590-3p, hsa-miR-4500, hsa-miR-6828-3p, hsa-miR-3692-3p, hsa-miR-4758-3p, hsa-miR-196a-3p, hsa-miR-98-3p, hsa-miR-3926, hsa-miR-6744-5p, hsa-miR-138-5p, hsa-miR-15b-5p, hsa-miR-1258, hsa-miR-6769b-5p, hsa-miR-6860, hsa-miR-5589-3p, hsa-miR-4751, hsa-miR-4739, hsa-miR-4310, hsa-miR-6858-5p, hsa-miR-450b-5p, hsa-miR-4436b-3p,
hsa-miR-5706, hsa-miR-3144-3p, hsa-miR-219a-1-3p, hsa-miR-4657, hsa-miR-1252-5p, hsa-miR-4269, hsa-miR-3934-5p, hsa-miR-744-3p, hsa-miR-324-5p, hsa-miR-571, hsa-miR-6814-5p, hsa-miR-6500-5p, hsa-miR-4639-3p, hsa-miR-181a-2-3p, hsa-miR-4727-5p, hsa-miR-675-5p, hsa-miR-199a-5p, hsa-miR-563, hsa-miR-548ah-5p, hsa-miR-378a-3p, hsa-miR-6731-5p, hsa-miR-5694, hsa-miR-135a-3p, hsa-miR-6769a-5p, hsa-miR-4684-3p,
hsa-miR-30c-5p, hsa-miR-4688, hsa-miR-4326, hsa-miR-7158-5p, hsa-miR-744-5p, hsa-miR-4446-3p, hsa-miR-4498, hsa-miR-1286, hsa-miR-148b-5p, hsa-miR-23a-5p, hsa-miR-367-5p, hsa-miR-197-3p, hsa-miR-130b-3p, hsa-miR-6819-5p, hsa-miR-216b-3p
